# WIF1

Organism: Homo sapiens
Source: miEAA, miRTarBase mature

microRNAs (4):
hsa-miR-335-5p, hsa-miR-181a-5p, hsa-miR-203a-3p, hsa-miR-374a-5p
